# phenobarbital

Organism: Homo sapiens
Source: DrugCentral

Targets (5):
- GABRB2 (gamma-aminobutyric acid type A receptor subunit beta2): ion channel
- NR1I2 (nuclear receptor subfamily 1 group I member 2): nuclear hormone receptor
- GABRA1 (gamma-aminobutyric acid type A receptor subunit alpha1): ion channel
- NR1I3 (nuclear receptor subfamily 1 group I member 3): nuclear hormone receptor
- GABRG2 (gamma-aminobutyric acid type A receptor subunit gamma2): ion channel
